Organism: Bos taurus
Source: Gene Ontology annotations
Aspect: molecular function
Evidence codes: IEA electronic annotation; ISS sequence or structural similarity

Genes annotated directly (3):
- SLC29A1 (solute carrier family 29 member 1): enables, IEA
- SLC29A2 (solute carrier family 29 member 2): enables, IEA
- SLC29A3 (solute carrier family 29 member 3): enables, IEA; ISS

GO term: cytidine transmembrane transporter activity
Enables the transfer of cytidine, cytosine riboside, from one side of a membrane to the other.
Identifier: GO:0015212
Parent terms: is a pyrimidine nucleoside transmembrane transporter activity
